CHRNB3 (Homo sapiens): relations recorded in MSigDB transcription factor motif sets

CHRNB3 has its expression controlled by IL10; MEIS1; TGIF1.